GMP binding
Nakaseomyces glabratus CBS 138, Gene Ontology annotations

Binding to GMP, guanosine monophosphate.

Identifier: GO:0019002
Parent terms: is a guanyl ribonucleotide binding; is a anion binding
Aspect: molecular function
Evidence codes: IEA electronic annotation

Genes annotated directly (2):
- CAGL0K05027g: enables, IEA
- CAGL0K08932g: enables, IEA
